peroxisome biogenesis disorder 5A
Drosophila melanogaster, Alliance of Genome Resources disease annotations

A Zellweger syndrome that has material basis in homozygous mutation in the PEX2 gene on chromosome 8q21.

Identifier: DOID:0080480
Synonyms: PBD5A; Peroxisome Biogenesis Disorder 5A (Zellweger)
Parent terms: is a peroxisomal biogenesis disorder; is a Zellweger syndrome
Evidence codes: IEA electronic annotation

Associated genes (1):
- Pex2 (Peroxin 2): implicated, CEA (Pex2<1>) PMID:28640802; CEA (Pex2<2>) PMID:28640802 | implicated via orthology, IEA based on PEX2 (Hsa)
